Heparin-induced Thrombocytopenia
Homo sapiens, Rat Genome Database disease ontology annotations

The development of thrombocytopenia, as a result of the administration of one of the various forms of the anticoagulant heparin.

Identifier: DOID:9008208
Synonyms: heparin-induced thrombopenia; HIT
Parent terms: is a Drug-Induced Immune Thrombocytopenia
Evidence codes: IAGP association of genotype and phenotype

Genes annotated directly (3):
- FCGR2A (Fc gamma receptor IIa): IAGP PMID:8772238
- FCGR3A (Fc gamma receptor IIIa): susceptibility, IAGP PMID:15191947
- IL10 (interleukin 10): IAGP PMID:22239992

Shown not to apply (1):
- IL10 : no association, IAGP PMID:22239992
